Organism: Saccharomyces cerevisiae S288C
Source: Gene Ontology annotations
Aspect: molecular function
Evidence codes: IDA direct assay

Genes annotated directly (1):
- KIP3: enables, IDA PMID:16906148

GO term: tubulin-dependent ATPase activity
Catalysis of the reaction: ATP + H2O = ADP + phosphate. This reaction requires the presence of a tubulin dimer to accelerate release of ADP and phosphate.
Identifier: GO:0070463
Synonyms: tubulin-activated ATPase activity
Parent terms: is a ATP-dependent activity
